Organism: Schizosaccharomyces pombe
Source: PomBase single-locus phenotype annotations

Genes whose perturbation gives this phenotype (6):
- mph1 (dual-specificity protein kinase Mph1): mph1delta (deletion, microscopy) PMID:28497540
- bub1 (protein kinase Bub1): bub1-K762M (amino_acid_mutation, Not assayed or wild type, microscopy) PMID:16360688
- nup132 (nucleoporin, WD repeat Nup132): nup132delta (deletion, microscopy) PMID:26483559
- dam1 (DASH complex subunit Dam1): dam1delta (deletion, microscopy) PMID:23770679
- alp14 (microtubule polymerase alp14): alp14delta (deletion, microscopy) PMID:23770679
- par1 (serine/threonine protein phosphatase PP2A regulatory subunit B-56 Par1): par1delta (deletion, microscopy) PMID:16541025

Phenotype: normal protein localization to kinetochore during meiosis I
A cell phenotype in which the localization of a protein to the kinetochore of a chromosome is normal (i.e. indistinguishable from wild type) during the first meiotic nuclear division.
Identifier: FYPO:0004214
Synonyms: normal protein localisation to kinetochore during meiosis I; normal protein localization to kinetochore during first meiotic nuclear division
Parent terms: is a normal protein localization during meiosis; is a normal protein localization to kinetochore
Child terms with annotated genes: normal protein localization to kinetochore during meiotic metaphase I (1)
